Organism: Homo sapiens
Source: Harmonizome dataset TargetScan Predicted Conserved microRNA Targets
Set type: microRNA
Association: target gene-microRNA associations predicted using conserved miRNA seed sequences
Measurement: association by computational motif search

Genes (205):
MMP3, SNTB2, ZDHHC16, LSM14B, CHP1, ANPEP, CYFIP2, PTPN12, ABTB3, FHIP2A, THAP2, PAAF1, CNTNAP2, PPP6R2, CDAN1, PPFIA2, SLC30A8, PRPF40A, CFAP263, DENND2B, FARP1, RASGEF1A, RGS4, SNX32, PPP4R3A,
SSH3, PLEKHH3, MAP3K10, STRN, THRA, GLIS2, USP8, ZNRF1, NREP, LSM12, CELF4, MORF4L2, CDK16, CUX1, PIK3C2B, TACC1, MTFR1L, BRK1, GDPD5, DCAF7, ADA2, MMP24, MOB1B, ZSWIM5, FBXO28,
EXTL3, LTBR, RPS6KA3, NRCAM, BEND4, TRIB2, MARCHF9, TNPO3, WWC3, DCX, PPP1R1B, PRKAA1, SORL1, CPEB4, UBN2, SGIP1, B4GALT5, ANXA11, DYNLT5, SMC1A, GDF11, PLEKHB2, TSC22D2, RAF1, ABCG4,
ARL4C, KCTD21, IL2RB, KIF3A, PTCHD1, PFKFB4, RETREG2, CAMK2A, PRDM1, KANK2, ZNF516, MRTFB, LINGO1, KCNJ14, KCNJ10, ADAM19, AGO1, BLCAP, SLC12A5, XRRA1, PARP14, GLDC, KLHDC8B, RASAL2, UPF3B,
COLGALT1, DLGAP1, NUP58, RASL10B, MARCHF5, LRP3, RNFT2, HTR2C, OSTM1, FZD5, KIF3C, LMTK2, NRP2, PPP1R12C, CCDC184, UBXN4, DBN1, CHKB, RFTN1, SLC46A1, DCUN1D3, DYRK2, NAV2, STX3, NR2C2,
AJAP1, ZCCHC14, POU2F2, UBTD1, HSPB7, FGF1, PRR12, RNF121, C12orf43, TIMM17B, CCND2, STOML1, EMX1, AQP2, SIAH3, MBLAC2, PIP4P1, TMEM260, BEAN1, TIMM22, EIF4EBP1, MED12L, MEGF8, ZNF618, C11orf87,
SORT1, BCLAF3, LMX1A, INPP5B, MEGF11, KCNH3, HAPLN1, BRSK1, TET2, DHDDS, USP46, ATF7, ZBTB7A, CNTN2, NRIP1, RALGPS1, PSD, KCNA1, KCNQ1, TIA1, ETV5, ONECUT2, CPLX2, MSRB3, THRB,
SMG1, FBXO33, FSTL4, SETD7, TNRC6C, RLIM, ESR1, RAB3B, GSK3B, RUNX1T1, GNG2, SYNGAP1, BACE1, DCAF10, HIPK2, HIF1AN, PPM1A, ATXN1, KIF3B, CDC14B, TMEM184B, CBX7, PCYT1B, TFAP2B, ZDHHC3,
MDGA1, PPP1R16B, FMNL3, AK3, MAPT

Set: hsa-miR-146b-3p
Link: http://www.targetscan.org/cgi-bin/targetscan/vert_70/targetscan.cgi?mirg=hsa-miR-146b-3p
